# Pregnancy Complications, Hematologic

Organism: Homo sapiens
Source: Harmonizome dataset HuGE Navigator Gene-Phenotype Associations
Set type: phenotype
Association: gene-phenotype associations by automated GWAS curation
Measurement: genetic association by text-mining

Genes (153):
ACE, ADAMTS13, ADH1B, ADH1C, ADRB2, AGTR1, APOB, APOE, APOH, CBS, CBY1, CCL2, CCL3, CCL8, CD14, COL1A1, COL1A2, COL3A1, COL5A1, COL5A2, CRH, CRHBP, CRHR1, CRHR2, CRP,
CTLA4, CXCL8, CXCR1, CYP19A1, CYP1A1, CYP2D6, DHFR, EDN2, EPHX1, EPHX2, F11, F13A1, F2, F3, F5, F7, FAS, FASLG, FGB, GSTP1, GSTT1, HBA2, HBB, HSD11B1, HSPA14,
HSPA1A, HSPA1B, HSPA1L, HSPA4, HSPA6, IFNG, IGF1, IGFBP3, IL10, IL10RA, IL10RB, IL13, IL15, IL18, IL1A, IL1B, IL1R1, IL1R2, IL1RAP, IL1RN, IL2, IL2RA, IL2RB, IL4, IL4R,
IL5, IL6, IL6R, ITGA2, ITGB3, JAK2, KL, LST1, MBL2, MMP1, MMP2, MMP3, MMP8, MMP9, MTHFD1, MTHFR, MTR, MTRR, NAT1, NAT2, NFKB1, NFKB2, NFKBIA, NFKBIB, NFKBIE,
NOD2, NOS3, NR3C1, PAFAH1B1, PC, PGR, PGRMC1, PGRMC2, PLA2G4A, PLAT, POMC, PON1, PON2, PROC, PROCR, PROS1, PTCRA, PTGER2, PTGER3, PTGES, PTGFR, PTGS1, PTGS2, PTPN22, RHD,
SCGB1A1, SCNN1A, SERPINA1, SERPINC1, SERPINE1, SERPINH1, SLC23A1, SLC6A4, TCN2, TFPI, TGFB1, THBD, TIMP3, TIMP4, TLR2, TLR3, TLR4, TLR7, TLR8, TLR9, TNF, TNFRSF1A, TNFRSF1B, TRAF2, TREM1,
TSHR, UGT1A1, VEGFA
